Organism: Homo sapiens
Source: Harmonizome dataset GeneSigDB Published Gene Signatures
Set type: PubMedID
Association: gene-PubMedID associations by PubMedID of publication reporting gene signature
Measurement: association by data aggregation

Genes (75):
ABCC4, ADGRE5, AK1, ATP1A3, CDC42SE1, CDCP1, CDK6, CHD8, CHMP2A, COX5B, CRYL1, CTCF, DDX21, DICER1, DPP4, DYNC1H1, EHHADH, EIF5B, ENC1, EPB41L4A, ETHE1, F11R, FAM32A, FBXO28, FES,
FOSL2, GSN, HAT1, HLA-F, HSF4, HSPH1, IL1B, IRF7, KDELR3, LCN2, MAEA, MAP2K3, MYC, NAPA, NOP53, NPEPL1, NRP1, NUP50, P4HB, PIM1, PLTP, PPM1B, PPP1R18, PTK2B, PXDN,
RBM41, RGL2, RHOV, RNF141, SCYL2, SH3BP4, SLC67A1, SOD2, SPINT2, SYP, TAF12, TATDN2, TGFB2, THOC1, TJP2, TKT, TMEM38A, TOM1L2, TRADD, TRAPPC1, TSPO, UBE2L6, USP38, VKORC1L1, VRK2

Gene list: 19530251_suppinfo5
Study: PMID:19530251
Link: http://genesigdb.org/genesigdb/signaturedetail.jsp?signatureId=19530251_suppinfo5
